response to vitamin A (GO:0033189)
Rattus norvegicus, miEAA, GO Annotations indirect mature

microRNAs (20):
rno-miR-29a-3p, rno-miR-1-3p, rno-miR-150-5p, rno-miR-206-3p, rno-miR-203a-3p, rno-miR-132-3p, rno-miR-124-3p, rno-miR-29b-3p, rno-miR-664-3p, rno-miR-27b-3p, rno-miR-125a-5p, rno-miR-376b-5p, rno-miR-10b-5p, rno-miR-27a-3p, rno-miR-290, rno-miR-181d-3p, rno-miR-27a-5p, rno-miR-134-5p, rno-miR-338-3p, rno-let-7d-5p
